extrahepatic bile duct adenocarcinoma
Xenopus laevis, Alliance of Genome Resources disease annotations

An extrahepatic bile duct carcinoma that derives from epithelial cells of glandular origin.

Identifier: DOID:3495
Synonyms: adenocarcinoma of extrahepatic bile duct; extrahepatic cholangiocarcinoma; extrahepatic cholangiocarcinomas
Parent terms: is a extrahepatic bile duct carcinoma; is a bile duct adenocarcinoma
Evidence codes: IEA electronic annotation

Associated genes (6):
- bap1.L (BRCA1 associated deubiquitinase 1 L homeolog): implicated via orthology, IEA based on BAP1 (Hsa)
- bap1.S (BRCA1 associated deubiquitinase 1 S homeolog): implicated via orthology, IEA based on BAP1 (Hsa)
- pbrm1.L (polybromo 1 L homeolog): implicated via orthology, IEA based on PBRM1 (Hsa)
- rac1.L (Rac family small GTPase 1 L homeolog): marker via orthology, IEA based on RAC1 (Hsa)
- slc7a5.L (solute carrier family 7 member 5 L homeolog): marker via orthology, IEA based on SLC7A5 (Hsa)
- slc7a5.S (solute carrier family 7 member 5 S homeolog): marker via orthology, IEA based on SLC7A5 (Hsa)
